Disease: hyaline fibromatosis syndrome
Species: Homo sapiens
Database: GenCC gene-disease validity submissions
Identifier: MONDO:0009229

Genes (1):
- ANTXR2 (ANTXR cell adhesion molecule 2): definitive (autosomal recessive, ClinGen) PMID:12973667 PMID:21328543; strong (autosomal recessive, Labcorp Genetics (formerly Invitae)) PMID:12973667 PMID:14508707; strong (autosomal recessive, PanelApp Australia) PMID:12973667 PMID:14508707
